Organism: Homo sapiens
Source: Probes & Drugs

Targets (7):
- CASP6 (caspase 6): biochemical pActivity 5.41
- CASP7 (caspase 7): cellular pActivity 5.09
- CRHBP (corticotropin releasing hormone binding protein): biochemical pActivity 5.29
- CRHR2 (corticotropin releasing hormone receptor 2): biochemical pActivity 5.29
- IDO1 (indoleamine 2,3-dioxygenase 1): biochemical pActivity 4.62
- NSD2 (nuclear receptor binding SET domain protein 2): biochemical pActivity 4.89
- TDO2 (tryptophan 2,3-dioxygenase): biochemical pActivity 4.47

Compound: NSC 288387
